Organism: Xenopus tropicalis
Source: Alliance of Genome Resources disease annotations
Evidence codes: IEA electronic annotation

Associated genes (1):
- glra1 (glycine receptor alpha 1): implicated via orthology, IEA based on Glra1 (Mmu), glra1 (Dre)

Further genes annotated to more specific terms (8):
- slc6a5 (solute carrier family 6 member 5)
- LOC116411669 (trafficking kinesin-binding protein 1-like)
- arhgef9 (Cdc42 guanine nucleotide exchange factor 9)
- trak1 (trafficking protein, kinesin binding 1)
- glrb (glycine receptor beta)
- hsd17b4 (hydroxysteroid (17-beta) dehydrogenase 4)
- atad1 (ATPase family, AAA domain containing 1)
- gad2 (glutamate decarboxylase 2)

Disease: hyperekplexia
A nervous system disease characterized by an exaggerated startle response to sudden, unexpected auditory or tactile stimuli and hypertonia.
Identifier: DOID:0060695
Synonyms: congenital stiff man syndrome; exagerrated startle reflex; exaggerated startle reaction; hyperekplexias; Kok disease; startle disease
Parent terms: is a central nervous system disease; is a Muscle Rigidity
Child terms with annotated genes: hyperekplexia 1 (1); hyperekplexia 2 (1); hyperekplexia 3 (1); developmental and epileptic encephalopathy 8 (1); hyperekplexia 4 (1); Stiff-Person syndrome (4)
